Organism: Homo sapiens
Source: Rat Genome Database disease ontology annotations
Evidence codes: IAGP association of genotype and phenotype; IEP expression pattern

Genes annotated directly (3):
- TNFRSF13B (TNF receptor superfamily member 13B): IAGP from ClinVar PMID:16007086
- EDN1 (endothelin 1): IEP PMID:8845175
- GHSR (growth hormone secretagogue receptor): IAGP from ClinVar PMID:14715843

Disease: chronic rhinitis
A rhinitis which is persistent and long-lasting. It may occur with diseases such as syphilis, tuberculosis, rhinoscleroma, rhinosporidiosis, leishmaniasis, blastomycosis, histoplasmosis, and leprosy, all of which are characterized by the formation of inflamed lesions (granulomas) and the destruction of soft tissue, cartilage, and bone. Chronic rhinitis causes nasal obstruction, pus-filled discharge from the nose, and frequent bleeding.
Identifier: DOID:8252
Parent terms: is a rhinitis
